Disease: Tay-Sachs disease
Species: Homo sapiens
Database: GenCC gene-disease validity submissions
Identifier: MONDO:0010100

Genes (1):
- HEXA (hexosaminidase subunit alpha): definitive (autosomal recessive, ClinGen) PMID:2140574 PMID:2522679; strong (autosomal recessive, Genomics England PanelApp); strong (autosomal recessive, Labcorp Genetics (formerly Invitae)) PMID:272800 PMID:1833974; definitive (autosomal recessive, Myriad Women's Health); 3 more
